IGLL5
Homo sapiens, Enrichr library BioPlex 2017

Set type: proteins that physically interact with the named protein or belong to its complex
Resource: http://bioplex.hms.harvard.edu/

Genes (16):
DDX31, TRIM68, SUSD3, ITGA9, ULBP1, FRMD1, CA8, ALDH3A1, IGLC3, IGLL1, DDX19B, TSPAN11, IGLC2, SNX27, IGLC7, ASCC1
